Organism: Homo sapiens
Source: Harmonizome dataset Sanger Dependency Map Cancer Cell Line Proteomics
Set type: cell line
Association: gene-cell line associations by differential expression of genes across cell lines
Measurement: protein expression by mass spectrometry

Higher abundance (99):
- ABCF3 (ATP binding cassette subfamily F member 3)
- ADK (adenosine kinase)
- ALDH6A1 (aldehyde dehydrogenase 6 family member A1)
- ARHGAP1 (Rho GTPase activating protein 1)
- ARL3 (ARF like GTPase 3)
- ASPM (assembly factor for spindle microtubules)
- ATAD1 (ATPase family AAA domain containing 1)
- BOLA3 (bolA family member 3)
- C19orf25 (chromosome 19 open reading frame 25)
- CCDC170 (coiled-coil domain containing 170)
- CCDC6 (coiled-coil domain containing 6)
- CHMP1A (charged multivesicular body protein 1A)
- COX5B (cytochrome c oxidase subunit 5B)
- CSGALNACT2 (chondroitin sulfate N-acetylgalactosaminyltransferase 2)
- CUTC (cutC copper transporter)
- DHTKD1 (dehydrogenase E1 and transketolase domain containing 1)
- DNASE2 (deoxyribonuclease 2, lysosomal)
- EBAG9 (estrogen receptor binding site associated antigen 9)
- EI24 (EI24 autophagy associated transmembrane protein)
- ENY2 (ENY2 transcription and export complex 2 subunit)
- ERAL1 (Era like 12S mitochondrial rRNA chaperone 1)
- EXOSC3 (exosome component 3)
- FAHD1 (FAH domain containing oxaloacetate decarboxylase 1)
- FAM114A2 (family with sequence similarity 114 member A2)
- FAM8A1 (family with sequence similarity 8 member A1)
- FAT1 (FAT atypical cadherin 1)
- GLT8D1 (glycosyltransferase 8 domain containing 1)
- GOLGA1 (golgin A1)
- GOLGA4 (golgin A4)
- GPX1 (glutathione peroxidase 1)
- GSTM3 (glutathione S-transferase mu 3)
- HARS2 (histidyl-tRNA synthetase 2, mitochondrial)
- HIF1AN (hypoxia inducible factor 1 subunit alpha inhibitor)
- HIP1R (huntingtin interacting protein 1 related)
- HSD17B8 (hydroxysteroid 17-beta dehydrogenase 8)
- IFT20 (intraflagellar transport 20)
- INTS4 (integrator complex subunit 4)
- ISCA2 (iron-sulfur cluster assembly 2)
- KTN1 (kinectin 1)
- LOC105369341 (uncharacterized LOC105369341)
- LYRM7 (LYR motif containing 7)
- MAN2C1 (mannosidase alpha class 2C member 1)
- MARK3 (microtubule affinity regulating kinase 3)
- MCCC1 (methylcrotonyl-CoA carboxylase subunit 1)
- MDH2 (malate dehydrogenase 2)
- MECP2 (methyl-CpG binding protein 2)
- MMAB (metabolism of cobalamin associated B)
- MRPL52 (mitochondrial ribosomal protein L52)
- MRPS16 (mitochondrial ribosomal protein S16)
- MRPS17 (mitochondrial ribosomal protein S17)
- MRPS22 (mitochondrial ribosomal protein S22)
- MRPS26 (mitochondrial ribosomal protein S26)
- MTND2P3 (MT-ND2 pseudogene 3)
- NCAM2 (neural cell adhesion molecule 2)
- NDRG3 (NDRG family member 3)
- NDUFB1 (NADH:ubiquinone oxidoreductase subunit B1)
- NDUFB10 (NADH:ubiquinone oxidoreductase subunit B10)
- NDUFB11 (NADH:ubiquinone oxidoreductase subunit B11)
- NDUFB5 (NADH:ubiquinone oxidoreductase subunit B5)
- NFIA (nuclear factor I A)
- NOL3 (nucleolar protein 3)
- PARG (poly(ADP-ribose) glycohydrolase)
- PCYT1A (phosphate cytidylyltransferase 1A, choline)
- PI4KB (phosphatidylinositol 4-kinase beta)
- POLR2H (RNA polymerase II, I and III subunit H)
- PPIF (peptidylprolyl isomerase F)
- PUM3 (pumilio RNA binding family member 3)
- PURB (purine rich element binding protein B)
- QDPR (quinoid dihydropteridine reductase)
- REEP5 (receptor accessory protein 5)
- REEP6 (receptor accessory protein 6)
- RMDN1 (regulator of microtubule dynamics 1)
- SDHAF2 (succinate dehydrogenase complex assembly factor 2)
- SERPINE1 (serpin family E member 1)
- SFSWAP (splicing factor SWAP)
- SFXN2 (sideroflexin 2)
- SLC27A1 (solute carrier family 27 member 1)
- SLC39A14 (solute carrier family 39 member 14)
- SPAG1 (sperm associated antigen 1)
- SPDL1 (spindle apparatus coiled-coil protein 1)
- SPTBN2 (spectrin beta, non-erythrocytic 2)
- STARD9 (StAR related lipid transfer domain containing 9)
- STUB1 (STIP1 homology and U-box containing protein 1)
- SUOX (sulfite oxidase)
- TFRC (transferrin receptor)
- TIMM8A (translocase of inner mitochondrial membrane 8A)
- TIMM8B (translocase of inner mitochondrial membrane 8 homolog B)
- TOR1B (torsin family 1 member B)
- TOR2A (torsin family 2 member A)
- TP53I3 (tumor protein p53 inducible protein 3)
- TRMT10C (tRNA methyltransferase 10C, mitochondrial RNase P subunit)
- TRPS1 (transcriptional repressor GATA binding 1)
- TSFM (Ts translation elongation factor, mitochondrial)
- TSTD1 (thiosulfate sulfurtransferase like domain containing 1)
- USP16 (ubiquitin specific peptidase 16)
- UTP15 (UTP15 small subunit processome component)
- WDR33 (WD repeat domain 33)
- WDR55 (WD repeat domain 55)
- YY1 (YY1 transcription factor)

Lower abundance (97):
ACSS2 ADPGK ALG11 ARHGAP21 ARHGEF40 ASXL2 ATAD3B BCAR1 BIRC6 BOD1L1 BSG CBFB CCDC9 CCDC91 CDC27 CENPC CFAP45 CGGBP1 CLASP1 CLIP2 CRBN CRTAP DDX47 DES DLG3
DNM3 DPF2 EIF2B5 ELMOD2 ERI1 FADS2 FANCI FZD6 GNAI1 GSTO1 GULP1 HLA-A HNRNPH1 IGF2BP2 ILF3 IMP4 IQGAP2 IRAK2 KIF18A LACTB LOC101927523 LRP10 M6PR MAP2K1 MARK2
MASTL MED13 MTOR NCKIPSD NKRF NLRP1 NOL9 NOP2 NSMCE1 NUP205 OXLD1 P3H1 PDIA6 PHB1 PHB2 PLD2 PNPLA6 PPP1R12C PRKCD PRPS1 PWP2 RAB11B RABGGTA RFX1 RPIA
S100A14 SETDB1 SLC39A6 SLC7A6OS SLFN5 SMC6 SPTBN1 SRSF4 SUDS3 TADA3 TCIRG1 TIPE3 TPM4 TRA2A TRIM26 TSR1 TTI2 UCHL1 ULBP2 UNC93B1 VAMP7 WDR73

Gene list: T47D
Link: https://cellmodelpassports.sanger.ac.uk/passports/SIDM00097
